Phenotype: absent carpal bone
Species: Mus musculus
Database: Mouse Genome Informatics, Mammalian Phenotype annotations of single-gene genotypes
Description: absence of any or all of the nine nodular bones of the joint between the forelimb bones and the front paws/hands, consisting of the scapholunar, triangular, greater multiangular, lesser multiangular, capitate, hamate, centrale and the sesamoids
Identifier: MP:0000555
Synonyms: absence of carpal bone; absent carpus
Parent terms: is a abnormal carpal bone morphology
Child terms with annotated genes: absent triquetrum (2)

Genes whose perturbation gives this phenotype (4):
- Hoxd13 (homeobox D13): Hoxd13<tm1Mrc>/Hoxd13<tm1Mrc> PMID:8620844
- Sall1 (spalt like transcription factor 1): Sall1<tm1Mrau>/Sall1<tm1Mrau> PMID:12915476
- Tbx3 (T-box 3): Tbx3<tm1Pa>/Tbx3<tm1Pa> PMID:12668638; Tbx3<tm2.1Moon>/Tbx3<tm2.1Moon> PMID:22203979
- Trp63 (transformation related protein 63): Trp63<tm1Fmc>/Trp63<tm1Fmc> PMID:10227294; Trp63<tm2Brd>/Trp63<tm2Brd> PMID:10227293; Trp63<tm1Brd>/Trp63<tm1Brd> PMID:10227293

Further genes annotated to more specific terms (1):
Sall4
